Failure to thrive (part 3 of 4)
Homo sapiens, Human Phenotype Ontology gene annotations

Failure to thrive (FTT) refers to a child whose physical growth is substantially below the norm.

Identifier: HP:0001508
Synonyms: Faltering weight; FTT; Postnatal failure to thrive; Weight faltering
Parent terms: is a Decreased body weight
Child terms with annotated genes: Severe failure to thrive (16); Failure to thrive in infancy (133); Failure to thrive secondary to recurrent infections (6)

Genes with this phenotype in their diseases, continued:
- MT-ND6: MELAS (ORPHA:550, occasional); Mitochondrial DNA-associated Leigh syndrome (ORPHA:255210, frequent)
- MT-TF: MELAS (ORPHA:550, occasional)
- MT-TH: MELAS (ORPHA:550, occasional)
- MT-TK: Mitochondrial DNA-associated Leigh syndrome (ORPHA:255210, frequent)
- MT-TL1: MELAS (ORPHA:550, occasional); Mitochondrial DNA-associated Leigh syndrome (ORPHA:255210, frequent); Hypertrophic cardiomyopathy with kidney anomalies due to mitochondrial DNA mutation (ORPHA:324525, frequent)
- MT-TL2: Alternating hemiplegia of childhood (ORPHA:2131, frequent)
- MT-TN: mitochondrial complex IV deficiency, nuclear type 1 (OMIM:220110, 2/2)
- MT-TQ: MELAS (ORPHA:550, occasional)
- MT-TS1: MELAS (ORPHA:550, occasional); mitochondrial complex IV deficiency, nuclear type 1 (OMIM:220110, 2/2)
- MT-TS2: MELAS (ORPHA:550, occasional)
- MT-TV: Mitochondrial DNA-associated Leigh syndrome (ORPHA:255210, frequent)
- MT-TW: MELAS (ORPHA:550, occasional); Mitochondrial DNA-associated Leigh syndrome (ORPHA:255210, frequent)
- MTHFR: Homocystinuria due to methylene tetrahydrofolate reductase deficiency (ORPHA:395, occasional)
- MTO1: mitochondrial hypertrophic cardiomyopathy with lactic acidosis due to MTO1 deficiency (OMIM:614702)
- MTR: methylcobalamin deficiency type cblG (OMIM:250940, 1/3)
- MTRFR: Combined oxidative phosphorylation defect type 7 (ORPHA:254930, frequent); combined oxidative phosphorylation defect type 7 (OMIM:613559)
- MTRR: methylcobalamin deficiency type cblE (OMIM:236270, 2/2); Methylcobalamin deficiency type cblE (ORPHA:2169, frequent)
- MTTP: Abetalipoproteinemia (ORPHA:14, frequent)
- MVK: mevalonic aciduria (OMIM:610377)
- MYH3: Autosomal recessive multiple pterygium syndrome (ORPHA:2990, occasional); Freeman-Sheldon syndrome (OMIM:193700); Freeman-Sheldon syndrome (ORPHA:2053, very frequent)
- MYH7: Classic multiminicore myopathy (ORPHA:324604, frequent)
- MYL2: Congenital fiber-type disproportion myopathy (ORPHA:2020, frequent)
- MYMK: Carey-Fineman-Ziter syndrome 1 (OMIM:254940)
- MYMX (myomixer, myoblast fusion factor): Carey-Fineman-Ziter syndrome 2 (OMIM:619941, 1/2)
- MYO5B: cholestasis, progressive familial intrahepatic, 10 (OMIM:619868, 1/5)
- MYT1L: MYT1L-related developmental delay-intellectual disability-obesity syndrome (ORPHA:647799, occasional)
- NACC1: Severe neurodevelopmental disorder with feeding difficulties-stereotypic hand movement-bilateral cataract (ORPHA:500545, very frequent); neurodevelopmental disorder with epilepsy, cataracts, feeding difficulties, and delayed brain myelination (OMIM:617393, 3/7)
- NADK2 (NAD kinase 2, mitochondrial): Progressive encephalopathy with leukodystrophy due to DECR deficiency (ORPHA:431361, frequent); progressive encephalopathy with leukodystrophy due to DECR deficiency (OMIM:616034, 1/1)
- NAGS (N-acetylglutamate synthase): hyperammonemia due to N-acetylglutamate synthase deficiency (OMIM:237310); Hyperammonemia due to N-acetylglutamate synthase deficiency (ORPHA:927, occasional)
- NALCN: Freeman-Sheldon syndrome (ORPHA:2053, very frequent)
- NCAPG2: Khan-Khan-Katsanis syndrome (OMIM:618460, 1/2)
- NCF2 (neutrophil cytosolic factor 2): granulomatous disease, chronic, autosomal recessive, cytochrome b-positive, type 2 (OMIM:233710, 1/4)
- NDN: Prader-Willi syndrome due to maternal uniparental disomy of chromosome 15 (ORPHA:98754, frequent); Prader-Willi syndrome due to paternal deletion of 15q11q13 type 2 (ORPHA:177904, frequent); Prader-Willi syndrome due to paternal deletion of 15q11q13 type 1 (ORPHA:177901, frequent)
- NDP: Norrie disease (ORPHA:649, occasional)
- NDUFA1: Isolated complex I deficiency (ORPHA:2609, very frequent)
- NDUFA11 (NADH:ubiquinone oxidoreductase subunit A11): Isolated complex I deficiency (ORPHA:2609, very frequent)
- NDUFA13: mitochondrial complex I deficiency, nuclear type 28 (OMIM:618249, 1/2)
- NDUFA2: mitochondrial complex I deficiency, nuclear type 13 (OMIM:618235, 1/2)
- NDUFA6: Isolated complex I deficiency (ORPHA:2609, very frequent)
- NDUFA8: mitochondrial complex I deficiency, nuclear type 37 (OMIM:619272, 3/3)
- NDUFA9 (NADH:ubiquinone oxidoreductase subunit A9): Isolated complex I deficiency (ORPHA:2609, very frequent)
- NDUFAF1: Isolated complex I deficiency (ORPHA:2609, very frequent); mitochondrial complex I deficiency, nuclear type 11 (OMIM:618234, 1/1)
- NDUFAF2 (NADH:ubiquinone oxidoreductase complex assembly factor 2): Isolated complex I deficiency (ORPHA:2609, very frequent)
- NDUFAF3: Isolated complex I deficiency (ORPHA:2609, very frequent)
- NDUFAF4: Isolated complex I deficiency (ORPHA:2609, very frequent); mitochondrial complex I deficiency, nuclear type 15 (OMIM:618237)
- NDUFAF5: Isolated complex I deficiency (ORPHA:2609, very frequent); mitochondrial complex I deficiency, nuclear type 16 (OMIM:618238)
- NDUFAF8: Isolated complex I deficiency (ORPHA:2609, very frequent)
- NDUFB10: Isolated complex I deficiency (ORPHA:2609, very frequent)
- NDUFB11: linear skin defects with multiple congenital anomalies 3 (OMIM:300952, 1/2); Microphthalmia with linear skin defects syndrome (ORPHA:2556, occasional); Isolated complex I deficiency (ORPHA:2609, very frequent)
- NDUFB3: Isolated complex I deficiency (ORPHA:2609, very frequent); mitochondrial complex I deficiency, nuclear type 25 (OMIM:618246, 1/1)
- NDUFB8: mitochondrial complex I deficiency, nuclear type 32 (OMIM:618252, 1/2)
- NDUFB9: Isolated complex I deficiency (ORPHA:2609, very frequent)
- NDUFS1: Isolated complex I deficiency (ORPHA:2609, very frequent); mitochondrial complex I deficiency, nuclear type 5 (OMIM:618226, 1/3)
- NDUFS2: Isolated complex I deficiency (ORPHA:2609, very frequent); mitochondrial complex I deficiency, nuclear type 6 (OMIM:618228, 4/6)
- NDUFS3: Isolated complex I deficiency (ORPHA:2609, very frequent)
- NDUFS4: mitochondrial complex I deficiency, nuclear type 1 (OMIM:252010, 3/3); Isolated complex I deficiency (ORPHA:2609, very frequent)
- NDUFS6: Isolated complex I deficiency (ORPHA:2609, very frequent)
- NDUFS7: Isolated complex I deficiency (ORPHA:2609, very frequent)
- NDUFS8: Isolated complex I deficiency (ORPHA:2609, very frequent)
- NDUFV1: Isolated complex I deficiency (ORPHA:2609, very frequent)
- NDUFV2: Isolated complex I deficiency (ORPHA:2609, very frequent); mitochondrial complex I deficiency, nuclear type 7 (OMIM:618229, 1/1)
- NECAP1: Non-specific early-onset epileptic encephalopathy (ORPHA:442835, frequent)
- NEDD4L: periventricular nodular heterotopia 7 (OMIM:617201, 1/7)
- NELFA: Wolf-Hirschhorn syndrome (ORPHA:280, very frequent)
- NEUROD2 (neuronal differentiation 2): Early infantile developmental and epileptic encephalopathy (ORPHA:1934, very rare)
- NEUROG3: congenital malabsorptive diarrhea 4 (OMIM:610370, 1/1)
- NEXMIF: X-linked intellectual disability, Cantagrel type (OMIM:300912, 1/2)
- NFASC: neurodevelopmental disorder with central and peripheral motor dysfunction (OMIM:618356)
- NFE2L2: immunodeficiency, developmental delay, and hypohomocysteinemia (OMIM:617744, 3/4)
- NFIA: brain malformations with or without urinary tract defects (OMIM:613735, 1/1)
- NFIX: Marshall-Smith syndrome (OMIM:602535, 1/2); Marshall-Smith syndrome (ORPHA:561, very frequent)
- NFKB2: Deficiency in anterior pituitary function-variable immunodeficiency syndrome (ORPHA:293978, occasional)
- NFKBIA: ectodermal dysplasia and immunodeficiency 2 (OMIM:612132, 1/1); Hypohidrotic ectodermal dysplasia with immunodeficiency (ORPHA:98813, very frequent)
- NFU1: multiple mitochondrial dysfunctions syndrome 1 (OMIM:605711, 17/21)
- NGLY1: Alacrimia-choreoathetosis-liver dysfunction syndrome (ORPHA:404454, frequent)
- NHEJ1: Cernunnos-XLF deficiency (OMIM:611291, 1/1)
- NIPAL4: Congenital ichthyosiform erythroderma (ORPHA:79394, frequent)
- NIPBL: Cornelia de Lange syndrome (ORPHA:199, frequent)
- NKX2-1: Brain-lung-thyroid syndrome (ORPHA:209905, occasional)
- NLRC4: periodic fever-infantile enterocolitis-autoinflammatory syndrome (OMIM:616050, 3/3)
- NLRP1: autoinflammation with arthritis and dyskeratosis (OMIM:617388, 1/3)
- NNT (nicotinamide nucleotide transhydrogenase): Familial glucocorticoid deficiency (ORPHA:361, very frequent); glucocorticoid deficiency 4 (OMIM:614736)
- NODAL (nodal growth differentiation factor): Midline interhemispheric variant of holoprosencephaly (ORPHA:93926, very frequent); Lobar holoprosencephaly (ORPHA:93924, frequent); Alobar holoprosencephaly (ORPHA:93925, very frequent); 1 more
- NONO: Macrocephaly-intellectual disability-left ventricular non compaction syndrome (ORPHA:466791, occasional)
- NOTCH1: Adams-Oliver syndrome (ORPHA:974, very frequent)
- NOTCH2 (notch receptor 2): acroosteolysis dominant type (OMIM:102500); Hajdu-Cheney syndrome (ORPHA:955, occasional)
- NOTCH3: autosomal recessive cerebral arteriopathy with subcortical infarcts and leukoencephalopathy 1 (OMIM:621295, 1/1)
- NPHP3: nephronophthisis 3 (OMIM:604387, 11/16)
- NR0B1 (nuclear receptor subfamily 0 group B member 1): X-linked adrenal hypoplasia congenita (OMIM:300200)
- NR1H4: cholestasis, progressive familial intrahepatic, 5 (OMIM:617049, 2/4)
- NR3C2: autosomal dominant pseudohypoaldosteronism type 1 (OMIM:177735)
- NR4A2: Developmental delay-language impairment-dopa responsive dystonia-parkinsonism syndrome due to 2q24 microdeletion (ORPHA:1617, very frequent)
- NRCAM (neuronal cell adhesion molecule): neurodevelopmental disorder with neuromuscular and skeletal abnormalities (OMIM:619833, 2/8)
- NSD2: Rauch-Steindl syndrome (OMIM:619695, 3/4); Wolf-Hirschhorn syndrome (OMIM:194190, frequent); Wolf-Hirschhorn syndrome (ORPHA:280, very frequent)
- NSRP1: neurodevelopmental disorder with spasticity, seizures, and brain abnormalities (OMIM:620001, 1/6)
- NSUN3 (NOP2/Sun RNA methyltransferase 3): combined oxidative phosphorylation deficiency 48 (OMIM:619012, 1/1)
- NTRK2: Non-specific early-onset epileptic encephalopathy (ORPHA:442835, frequent)
- NUBPL: Isolated complex I deficiency (ORPHA:2609, very frequent)
- NUDCD3: Omenn syndrome (ORPHA:39041, very frequent)
- NUP214: encephalopathy, acute, infection-induced, susceptibility to, 9 (OMIM:618426, 2/2)
- NUP54: Familial infantile bilateral striatal necrosis (ORPHA:225154, frequent)
- NUP62: Familial infantile bilateral striatal necrosis (ORPHA:225154, frequent); familial infantile bilateral striatal necrosis (OMIM:271930)
- NUS1 (NUS1 dehydrodolichyl diphosphate synthase subunit): congenital disorder of glycosylation, type Iaa (OMIM:617082, 1/2); Non-specific early-onset epileptic encephalopathy (ORPHA:442835, frequent)
- OCA2: Prader-Willi syndrome due to maternal uniparental disomy of chromosome 15 (ORPHA:98754, frequent); Prader-Willi syndrome due to paternal deletion of 15q11q13 type 2 (ORPHA:177904, frequent); Prader-Willi syndrome due to paternal deletion of 15q11q13 type 1 (ORPHA:177901, frequent)
- OCLN: pseudo-TORCH syndrome 1 (OMIM:251290)
- OCRL: Oculocerebrorenal syndrome of Lowe (ORPHA:534, frequent); oculocerebrorenal syndrome (OMIM:309000)
- OFD1: Orofaciodigital syndrome type 6 (ORPHA:2754, frequent)
- OPLAH: 5-oxoprolinase deficiency (ORPHA:33572, occasional)
- ORAI1: combined immunodeficiency due to ORAI1 deficiency (OMIM:612782, 4/6)
- ORC1 (origin recognition complex subunit 1): Meier-Gorlin syndrome 1 (OMIM:224690); Ear-patella-short stature syndrome (ORPHA:2554, very frequent)
- ORC4: Ear-patella-short stature syndrome (ORPHA:2554, very frequent); Meier-Gorlin syndrome 2 (OMIM:613800)
- ORC6: Ear-patella-short stature syndrome (ORPHA:2554, very frequent); Meier-Gorlin syndrome 3 (OMIM:613803)
- OSGEP: Galloway-Mowat syndrome 3 (OMIM:617729, 2/2)
- OTC: ornithine carbamoyltransferase deficiency (OMIM:311250); Ornithine transcarbamylase deficiency (ORPHA:664, occasional)
- OTUD6B: intellectual developmental disorder with dysmorphic facies, seizures, and distal limb anomalies (OMIM:617452); Early-onset seizures-distal limb anomalies-facial dysmorphism-global developmental delay syndrome (ORPHA:505237, frequent)
- OTX2 (orthodenticle homeobox 2): syndromic microphthalmia type 5 (OMIM:610125, 1/1)
- PACS1: Schuurs-Hoeijmakers syndrome (ORPHA:329224, frequent)
- PACS2: Non-specific early-onset epileptic encephalopathy (ORPHA:442835, frequent)
- PACSIN3: congenital myopathy 27 (OMIM:621343, 1/3)
- PARN: dyskeratosis congenita, autosomal recessive 6 (OMIM:616353, 1/4); Hoyeraal-Hreidarsson syndrome (ORPHA:3322, very frequent)
- PARS2: Non-specific early-onset epileptic encephalopathy (ORPHA:442835, frequent)
- PAX2: Renal hypoplasia, bilateral (ORPHA:97362, occasional)
- PBX1: Renal hypoplasia, bilateral (ORPHA:97362, occasional)
- PCCA: propionic acidemia (OMIM:606054)
- PCCB: propionic acidemia (OMIM:606054)
- PCGF2: turnpenny-fry syndrome (OMIM:618371)
- PCSK1: Obesity due to prohormone convertase I deficiency (ORPHA:71528, occasional)
- PDE6D: Orofaciodigital syndrome type 6 (ORPHA:2754, frequent)
- PDGFRB: acroosteolysis-keloid-like lesions-premature aging syndrome (OMIM:601812, 1/4)
- PDHX: Pyruvate dehydrogenase E3-binding protein deficiency (ORPHA:255182, occasional)
- PDPN (podoplanin): 1p36 deletion syndrome (ORPHA:1606, very frequent)
- PDX1 (pancreatic and duodenal homeobox 1): pancreatic agenesis 1 (OMIM:260370, 1/1); Isolated permanent neonatal diabetes mellitus (ORPHA:99885, very frequent)
- PEPD: prolidase deficiency (OMIM:170100, 2/4)
- PET100: mitochondrial complex IV deficiency, nuclear type 12 (OMIM:619055)
- PEX1: Infantile Refsum disease (ORPHA:772, very frequent); peroxisome biogenesis disorder 1A (Zellweger) (OMIM:214100); Zellweger syndrome (ORPHA:912, very frequent)
- PEX10: Infantile Refsum disease (ORPHA:772, very frequent); Zellweger syndrome (ORPHA:912, very frequent)
- PEX11B: Infantile Refsum disease (ORPHA:772, very frequent); Zellweger syndrome (ORPHA:912, very frequent)
- PEX12: Infantile Refsum disease (ORPHA:772, very frequent); Zellweger syndrome (ORPHA:912, very frequent); peroxisome biogenesis disorder type 3B (OMIM:266510)
- PEX13 (peroxisomal biogenesis factor 13): Infantile Refsum disease (ORPHA:772, very frequent); peroxisome biogenesis disorder 11A (Zellweger) (OMIM:614883); Zellweger syndrome (ORPHA:912, very frequent)
- PEX14: Infantile Refsum disease (ORPHA:772, very frequent); Zellweger syndrome (ORPHA:912, very frequent)
- PEX16: Infantile Refsum disease (ORPHA:772, very frequent); peroxisome biogenesis disorder 8B (OMIM:614877); Zellweger syndrome (ORPHA:912, very frequent)
- PEX19: Infantile Refsum disease (ORPHA:772, very frequent); Zellweger syndrome (ORPHA:912, very frequent)
- PEX2: Infantile Refsum disease (ORPHA:772, very frequent); peroxisome biogenesis disorder 5A (Zellweger) (OMIM:614866); Zellweger syndrome (ORPHA:912, very frequent)
- PEX26: Infantile Refsum disease (ORPHA:772, very frequent); Zellweger syndrome (ORPHA:912, very frequent)
- PEX3: Infantile Refsum disease (ORPHA:772, very frequent); Zellweger syndrome (ORPHA:912, very frequent)
- PEX5 (peroxisomal biogenesis factor 5): Infantile Refsum disease (ORPHA:772, very frequent); peroxisome biogenesis disorder 2A (Zellweger) (OMIM:214110); Zellweger syndrome (ORPHA:912, very frequent)
- PEX6: Infantile Refsum disease (ORPHA:772, very frequent); Zellweger syndrome (ORPHA:912, very frequent)
- PGAP1: intellectual disability, autosomal recessive 42 (OMIM:615802, 1/2)
- PGM3: PGM3-CDG (ORPHA:443811, frequent); immunodeficiency 23 (OMIM:615816, 7/9)
- PHGDH: 3-phosphoglycerate dehydrogenase deficiency, infantile/juvenile form (ORPHA:79351, frequent)
- PHKA2: Glycogen storage disease due to liver phosphorylase kinase deficiency (ORPHA:264580, occasional)
- PHKG2: Glycogen storage disease due to liver phosphorylase kinase deficiency (ORPHA:264580, occasional)
- PHOX2B: Haddad syndrome (ORPHA:99803, very frequent)
- PI4K2A: neurodevelopmental disorder with hyperkinetic movements, seizures, and structural brain abnormalities (OMIM:620732, 4/4)
- PIEZO2: Marden-Walker syndrome (ORPHA:2461, very frequent)
- PIGA: Epilepsy of infancy with migrating focal seizures (ORPHA:293181, occasional)
- PIGB: developmental and epileptic encephalopathy, 80 (OMIM:618580)
- PIGG: Wolf-Hirschhorn syndrome (ORPHA:280, very frequent)
- PIGP: Early infantile developmental and epileptic encephalopathy (ORPHA:1934, very rare)
- PIGQ: Early infantile developmental and epileptic encephalopathy (ORPHA:1934, very rare)
- PIK3CA: CLAPO syndrome (ORPHA:168984, frequent); Megalencephaly-capillary malformation-polymicrogyria syndrome (ORPHA:60040, frequent)
- PIK3CD: Autosomal non-syndromic agammaglobulinemia (ORPHA:33110, frequent)
- PIK3R1: Autosomal non-syndromic agammaglobulinemia (ORPHA:33110, frequent); Activated PI3K-delta syndrome 2 (ORPHA:693681, frequent)
- PKP1 (plakophilin 1): Ectodermal dysplasia-skin fragility syndrome (ORPHA:158668, frequent)
- PLAA: PLAA-associated neurodevelopmental disorder (ORPHA:521426, frequent); neurodevelopmental disorder with progressive microcephaly, spasticity, and brain anomalies (OMIM:617527, 7/7)
- PLAGL1: Transient neonatal diabetes mellitus (ORPHA:99886, occasional)
- PLCB1: Epilepsy of infancy with migrating focal seizures (ORPHA:293181, occasional)
- PLCB4: auriculocondylar syndrome 2B (OMIM:620458, 1/1)
- PLCH1: Alobar holoprosencephaly (ORPHA:93925, very frequent)
- PLP1: Pelizaeus-Merzbacher spectrum disorder (OMIM:312080, frequent); Pelizaeus-Merzbacher disease, connatal form (ORPHA:280210, occasional)
- PMM2: PMM2-congenital disorder of glycosylation (OMIM:212065, 13/20); PMM2-CDG (ORPHA:79318, occasional)
- PMPCB: multiple mitochondrial dysfunctions syndrome 6 (OMIM:617954, 2/5)
- PNKP: Early infantile developmental and epileptic encephalopathy (ORPHA:1934, very rare)
- PNP: purine nucleoside phosphorylase deficiency (OMIM:613179)
- PNPLA1: Congenital ichthyosiform erythroderma (ORPHA:79394, frequent)
- PNPO: Pyridoxamine-5-phosphate deficiency-developmental and epileptic encephalopathy (ORPHA:79096, frequent); pyridoxal phosphate-responsive seizures (OMIM:610090)
- PNPT1: Combined oxidative phosphorylation defect type 13 (ORPHA:319514, occasional)
- POC1A: short stature-onychodysplasia-facial dysmorphism-hypotrichosis syndrome (OMIM:614813, 2/5)
- POGZ: intellectual disability-microcephaly-strabismus-behavioral abnormalities syndrome (OMIM:616364, 7/18)
- POLA1: X-linked intellectual disability, Van Esch type (ORPHA:163976, very frequent)
- POLG (DNA polymerase gamma, catalytic subunit): Autosomal dominant progressive external ophthalmoplegia (ORPHA:254892, occasional); mitochondrial DNA depletion syndrome 4a (OMIM:203700)
- POLG2: Autosomal dominant progressive external ophthalmoplegia (ORPHA:254892, occasional); progressive external ophthalmoplegia with mitochondrial DNA deletions, autosomal dominant 4 (OMIM:610131, occasional)
- POLR1A: acrofacial dysostosis Cincinnati type (OMIM:616462, 1/1)
- POLR1B: Treacher-Collins syndrome (ORPHA:861, occasional)
- POLR1C (RNA polymerase I and III subunit C): leukodystrophy, hypomyelinating, 11 (OMIM:616494, 1/8); Treacher-Collins syndrome (ORPHA:861, occasional)
- POLR1D: Treacher-Collins syndrome (ORPHA:861, occasional)
- POLR2A: neurodevelopmental disorder with hypotonia and variable intellectual and behavioral abnormalities (OMIM:618603, 3/15)
- POLR3A: Wiedemann-Rautenstrauch syndrome (OMIM:264090); Wiedemann-Rautenstrauch syndrome (ORPHA:3455, frequent)
- POLR3K: leukodystrophy, hypomyelinating, 21 (OMIM:619310, 2/2)
- POMC: Obesity due to pro-opiomelanocortin deficiency (ORPHA:71526, occasional)
- POMP: proteasome-associated autoinflammatory syndrome 2 (OMIM:618048)
- POU1F1: pituitary hormone deficiency, combined, 1 (OMIM:613038, 1/1)
- PPFIBP1: neurodevelopmental disorder with seizures, microcephaly, and brain abnormalities (OMIM:620024, 8/16)
- PPM1B: 2p21 microdeletion syndrome (ORPHA:163693, very frequent)
- PPP1CB: Noonan syndrome-like disorder with loose anagen hair 2 (OMIM:617506, 6/8)
- PPP1R13L: arrhythmogenic cardiomyopathy with variable ectodermal abnormalities (OMIM:620519, 4/7)
- PPP2R5C: Houge-Janssens syndrome 4 (OMIM:621185, 1/20)
- PPP3CA: Non-specific early-onset epileptic encephalopathy (ORPHA:442835, frequent)
- PRDM16: 1p36 deletion syndrome (ORPHA:1606, very frequent)
- PRDX1: methylmalonic aciduria and homocystinuria type cblC (OMIM:277400)
- PREPL: Hypotonia-cystinuria syndrome (ORPHA:163690, very frequent); 2p21 microdeletion syndrome (ORPHA:163693, very frequent)
- PRF1: familial hemophagocytic lymphohistiocytosis 2 (OMIM:603553)
- PRKACA (protein kinase cAMP-activated catalytic subunit alpha): Ellis-Van Creveld syndrome (ORPHA:289, very frequent)
- PRKACB: Ellis-Van Creveld syndrome (ORPHA:289, very frequent)
- PRKCZ: 1p36 deletion syndrome (ORPHA:1606, very frequent)
- PRMT7 (protein arginine methyltransferase 7): short stature-brachydactyly-obesity-global developmental delay syndrome (OMIM:617157, 1/1)
- PROKR2: Pituitary stalk interruption syndrome (ORPHA:95496, very frequent)
- PSAP: Infantile Krabbe disease (ORPHA:206436, frequent)
- PSMB10: Omenn syndrome (ORPHA:39041, very frequent)
- PSMB4: proteasome-associated autoinflammatory syndrome 3 (OMIM:617591)
- PSMB8: proteasome-associated autoinflammatory syndrome 1 (OMIM:256040, 15/19)
- PSMC1 (proteasome 26S subunit, ATPase 1): neurodevelopmental disorder with poor growth, spastic tetraplegia, and hearing loss (OMIM:620071, 3/3)
- PTBP1: STAD syndrome (OMIM:621495, 1/1)
- PTCH1: Midline interhemispheric variant of holoprosencephaly (ORPHA:93926, very frequent); Lobar holoprosencephaly (ORPHA:93924, frequent); Alobar holoprosencephaly (ORPHA:93925, very frequent); 1 more
- PTDSS1: Lenz-Majewski hyperostotic dwarfism (OMIM:151050)
- PTEN: Cowden syndrome (ORPHA:201, occasional)
- PTF1A: permanent neonatal diabetes mellitus-pancreatic and cerebellar agenesis syndrome (OMIM:609069)
- PTPN2: Oligoarticular juvenile idiopathic arthritis (ORPHA:85410, frequent)
- PTPN22: Oligoarticular juvenile idiopathic arthritis (ORPHA:85410, frequent)
- PTRH2 (peptidyl-tRNA hydrolase 2): neurologic, endocrine, and pancreatic disease, multisystem, infantile-onset 1 (OMIM:616263, 2/2); Infantile multisystem neurologic-endocrine-pancreatic disease (ORPHA:456312, frequent)
- PUS1: myopathy, lactic acidosis, and sideroblastic anemia 1 (OMIM:600462)
- PYCR1: autosomal recessive cutis laxa type 2B (OMIM:612940, 2/2)
- PYCR2: PYCR2-related microcephaly-progressive leukoencephalopathy (ORPHA:481152, very frequent); leukodystrophy, hypomyelinating, 10 (OMIM:616420)
- PYGL: Glycogen storage disease due to liver glycogen phosphorylase deficiency (ORPHA:369, frequent)
- RAB3GAP1: Warburg micro syndrome 1 (OMIM:600118)
- RAD21: Cornelia de Lange syndrome (ORPHA:199, frequent)
- RAG1: severe combined immunodeficiency, autosomal recessive, T cell-negative, B cell-negative, NK cell-positive (OMIM:601457); T-B-NK+  severe combined immunodeficiency due to complete RAG1/2 deficiency (ORPHA:331206, frequent); Omenn syndrome (OMIM:603554, 3/3); 1 more
- RAG2: severe combined immunodeficiency, autosomal recessive, T cell-negative, B cell-negative, NK cell-positive (OMIM:601457); T-B-NK+  severe combined immunodeficiency due to complete RAG1/2 deficiency (ORPHA:331206, frequent); Omenn syndrome (OMIM:603554, 3/3); 1 more
- RAI1: Potocki-Lupski syndrome (OMIM:610883); 17p11.2 microduplication syndrome (ORPHA:1713, very frequent); Smith-Magenis syndrome (OMIM:182290, 1/2)
- RAPSN: congenital myasthenic syndrome 11 (OMIM:616326, 1/4)
- RARS2: pontocerebellar hypoplasia type 6 (OMIM:611523, 3/3)
- RASGRP1: immunodeficiency 64 (OMIM:618534, 1/1)
- RBCK1: polyglucosan body myopathy 1 with or without immunodeficiency (OMIM:615895, 3/3)
- RBM10: TARP syndrome (OMIM:311900); TARP syndrome (ORPHA:2886, frequent)
- RBPJ (recombination signal binding protein for immunoglobulin kappa J region): Adams-Oliver syndrome (ORPHA:974, very frequent)
- REL: 2p15p16.1 microdeletion syndrome (ORPHA:261349, frequent)
- RELB: immunodeficiency 53 (OMIM:617585, 1/3)
- RERE: 1p36 deletion syndrome (ORPHA:1606, very frequent)
- RET: Haddad syndrome (ORPHA:99803, very frequent)
- RFC4: Morimoto-Ryu-Malicdan neuromuscular syndrome (OMIM:621010, 4/4)
- RFT1: RFT1-CDG (ORPHA:244310, frequent); RFT1-congenital disorder of glycosylation (OMIM:612015, 3/3)
- RFX5: MHC class II deficiency 3 (OMIM:620816, 5/5); Immunodeficiency by defective expression of MHC class II (ORPHA:572, frequent)
- RFXANK: Immunodeficiency by defective expression of MHC class II (ORPHA:572, frequent); MHC class II deficiency 2 (OMIM:620815, 13/16)
- RFXAP: MHC class II deficiency 4 (OMIM:620817, 2/3); Immunodeficiency by defective expression of MHC class II (ORPHA:572, frequent)
- RHOBTB2: Alternating hemiplegia of childhood (ORPHA:2131, frequent); Early infantile developmental and epileptic encephalopathy (ORPHA:1934, very rare)
- RIPK1: immunodeficiency 57 (OMIM:618108, 2/4)
- RIT1: Noonan syndrome 8 (OMIM:615355, 2/4)
- RMRP: Cartilage-hair hypoplasia (ORPHA:175, very frequent); Omenn syndrome (ORPHA:39041, very frequent)
- RNF13 (ring finger protein 13): developmental and epileptic encephalopathy, 73 (OMIM:618379, 3/3); RNF13-related severe early-onset epileptic encephalopathy (ORPHA:544503, frequent)
- RNF2: Luo-Schoch-Yamamoto syndrome (OMIM:619460, 1/2)
- RNU4-2: neurodevelopmental disorder with hypotonia, brain anomalies, distinctive facies, and absent language (OMIM:620851, 37/54)
- RNU4ATAC: microcephalic osteodysplastic primordial dwarfism type I (OMIM:210710)
- RNU5B-1: neurodevelopmental disorder with seizures and joint laxity (OMIM:621302, 3/8)
- RNU6ATAC (RNA, U6atac small nuclear): Mendez-Johnson immunoneurologic syndrome (OMIM:621585, 2/2)
- RNU7-1: Aicardi-Goutieres syndrome 9 (OMIM:619487, 1/16)
- ROBO1: Pituitary stalk interruption syndrome (ORPHA:95496, very frequent)
- RPL17: Diamond-Blackfan anemia 22 (OMIM:621262, 1/1)
- RPL5: Diamond-Blackfan anemia 6 (OMIM:612561)
- RPS19: Diamond-Blackfan anemia 1 (OMIM:105650)
- RRAGC: Long-Olsen-Distelmaier syndrome (OMIM:620609, 1/1)
- RREB1: 22q11.2 deletion syndrome (ORPHA:567, occasional)
- RRM2B: Autosomal dominant progressive external ophthalmoplegia (ORPHA:254892, occasional); mitochondrial DNA depletion syndrome 8a (OMIM:612075)
- RTEL1: Hoyeraal-Hreidarsson syndrome (ORPHA:3322, very frequent)
- RYR1: King Denborough syndrome (OMIM:619542, 1/1); Congenital myopathy with myasthenic-like onset (ORPHA:424107, frequent)
- RYR3: congenital myopathy 20 (OMIM:620310, 1/2)
- SALL1: Townes-Brocks syndrome (ORPHA:857, occasional)
- SAR1B: Chylomicron retention disease (ORPHA:71, frequent); chylomicron retention disease (OMIM:246700)
- SARS2 (seryl-tRNA synthetase 2, mitochondrial): hyperuricemia-pulmonary hypertension-renal failure-alkalosis syndrome (OMIM:613845, 3/3)
- SBDS: Shwachman-Diamond syndrome (ORPHA:811, frequent); Shwachman-Diamond syndrome 1 (OMIM:260400)
- SC5D: Lathosterolosis (ORPHA:46059, frequent)
- SCN1A: Non-specific early-onset epileptic encephalopathy (ORPHA:442835, frequent); Epilepsy of infancy with migrating focal seizures (ORPHA:293181, occasional)
- SCN1B (sodium voltage-gated channel beta subunit 1): Early infantile developmental and epileptic encephalopathy (ORPHA:1934, very rare)
